Organism: Homo sapiens
Source: Enrichr library HuBMAP ASCTplusB augmented 2022
Set type: marker genes of a cell type
Resource: https://hubmapconsortium.github.io/ccf-asct-reporter/

Genes (105):
- TRAJ16 (T cell receptor alpha joining 16)
- TRAJ10 (T cell receptor alpha joining 10)
- RP11-182I10.2
- RP11-592P9.3
- AC069213.4
- AIG1P1 (androgen induced 1 pseudogene 1)
- RP11-479F13.1
- CD1D (CD1d molecule)
- RP11-106E7.1
- C3P1 (complement 3 precursor pseudogene)
- ATP5MC2P3 (ATP5MC2 pseudogene 3)
- TRAJ3 (T cell receptor alpha joining 3)
- CD96 (CD96 molecule)
- TRAJ29 (T cell receptor alpha joining 29)
- TRAJ8 (T cell receptor alpha joining 8)
- TRAJ13 (T cell receptor alpha joining 13)
- TRAJ9 (T cell receptor alpha joining 9)
- RP11-293A21.2
- RDH16 (retinol dehydrogenase 16)
- TRAJ23 (T cell receptor alpha joining 23)
- SSXP10 (SSX family pseudogene 10)
- TRAJ4 (T cell receptor alpha joining 4)
- TRAJ19 (T cell receptor alpha joining 19 (non-functional))
- RP11-501M7.1
- PPP1R1AP1 (protein phosphatase 1 regulatory inhibitor subunit 1A pseudogene 1)
- NDUFA3P2 (NADH:ubiquinone oxidoreductase subunit A3 pseudogene 2)
- TRAJ35 (T cell receptor alpha joining 35 (non-functional))
- RP11-117N2.2
- GLT1D1 (glycosyltransferase 1 domain containing 1)
- SNRPGP18 (small nuclear ribonucleoprotein polypeptide G pseudogene 18)
- RP5-1163L11.2
- TRAJ18 (T cell receptor alpha joining 18)
- AC024067.1
- TRAJ45 (T cell receptor alpha joining 45)
- FMO4 (flavin containing dimethylaniline monoxygenase 4)
- KCND3 (potassium voltage-gated channel subfamily D member 3)
- TRAJ39 (T cell receptor alpha joining 39)
- TRAJ1 (T cell receptor alpha joining 1 (non-functional))
- AC096921.2
- GTF3AP2 (general transcription factor IIIA pseudogene 2)
- TRAJ7 (T cell receptor alpha joining 7)
- TRAJ28 (T cell receptor alpha joining 28)
- TRAJ24 (T cell receptor alpha joining 24)
- E2F3P1 (E2F transcription factor 3 pseudogene 1)
- TRAJ5 (T cell receptor alpha joining 5)
- TRAJ43 (T cell receptor alpha joining 43)
- SLAMF6 (SLAM family member 6)
- HMGN1P12 (high mobility group nucleosome binding domain 1 pseudogene 12)
- TRAV11 (T cell receptor alpha variable 11 (pseudogene))
- TRAJ37 (T cell receptor alpha joining 37)
- RP11-317B3.2
- TRAJ11 (T cell receptor alpha joining 11)
- TRAJ26 (T cell receptor alpha joining 26)
- TRAJ20 (T cell receptor alpha joining 20)
- AP004289.2
- RBBP8P1 (RBBP8 pseudogene 1)
- RP11-315D13.1
- TRAJ25 (T cell receptor alpha joining 25 (non-functional))
- TRAJ12 (T cell receptor alpha joining 12)
- TRAJ34 (T cell receptor alpha joining 34)
- APOC4 (apolipoprotein C4)
- RP11-277I20.2
- TRAJ48 (T cell receptor alpha joining 48)
- SLC6A1 (solute carrier family 6 member 1)
- RBPMSLP (RNA binding protein with multiple splicing-like pseudogene)
- TMEM176A (transmembrane protein 176A)
- FAM149A (family with sequence similarity 149 member A)
- TRAJ33 (T cell receptor alpha joining 33)
- CHCHD4P5 (coiled-coil-helix-coiled-coil-helix domain containing 4 pseudogene 5)
- BPIFA3 (BPI fold containing family A member 3)
- TMEM176B (transmembrane protein 176B)
- RP11-239C9.1
- TRAJ22 (T cell receptor alpha joining 22)
- NDUFAF4P4 (NADH:ubiquinone oxidoreductase complex assembly factor 4 pseudogene 4)
- BLNK (B cell linker)
- TRAJ21 (T cell receptor alpha joining 21)
- EDDM3CP (epididymal protein 3C, pseudogene)
- TRAJ27 (T cell receptor alpha joining 27)
- TRAJ36 (T cell receptor alpha joining 36)
- SLC46A3 (solute carrier family 46 member 3)
- TRAJ40 (T cell receptor alpha joining 40)
- TRAJ38 (T cell receptor alpha joining 38)
- RP11-193I22.2
- RP11-384A12.1
- TRAJ42 (T cell receptor alpha joining 42)
- TRAJ30 (T cell receptor alpha joining 30)
- PRR13P1 (proline rich 13 pseudogene 1)
- GLYATL1 (glycine-N-acyltransferase like 1)
- TRAJ44 (T cell receptor alpha joining 44)
- TRAJ6 (T cell receptor alpha joining 6)
- TRAJ41 (T cell receptor alpha joining 41)
- ACMSD (aminocarboxymuconate semialdehyde decarboxylase)
- CXCR6 (C-X-C motif chemokine receptor 6)
- TRAJ17 (T cell receptor alpha joining 17)
- AC121251.1
- TRAJ32 (T cell receptor alpha joining 32)
- RP11-17E4.1
- RP11-182I10.1
- KLKB1 (kallikrein B1)
- ATP6V0E1P1 (ATPase H+ transporting V0 subunit e1 pseudogene 1)
- RP11-169K17.2
- GOLGA5P1 (golgin A5 pseudogene 1)
- TRAJ31 (T cell receptor alpha joining 31)
- TRAJ14 (T cell receptor alpha joining 14)
- CTD-2017C7.3

Set: Type I NK T cell - Liver
